Organism: Drosophila melanogaster
Source: Alliance of Genome Resources disease annotations
Evidence codes: IEA electronic annotation

Associated genes (2):
- CycD (Cyclin D): implicated via orthology, IEA based on CCND1 (Hsa)
- Hr96 (Hormone receptor-like in 96): implicated via orthology, IEA based on VDR (Hsa)

Disease: primary hyperparathyroidism
A hyperparathyroidism that is characterized by overproduction of parathyroid hormone and elevated levels of calcium in the blood.
Identifier: DOID:11202
Synonyms: familial primary hyperparathyroidism
Parent terms: is a hyperparathyroidism
